Organism: Homo sapiens
Source: Alliance of Genome Resources disease annotations
Evidence codes: IEA electronic annotation

Associated genes (3):
- CDKN2A (cyclin dependent kinase inhibitor 2A): implicated via orthology, IEA based on Cdkn2a (Rno)
- ANGPT2 (angiopoietin 2): marker via orthology, IEA based on Angpt2 (Rno)
- CAD (carbamoyl-phosphate synthetase 2, aspartate transcarbamylase, and dihydroorotase): marker via orthology, IEA based on Cad (Rno)

Further genes annotated to more specific terms (5):
PAX3, DICER1, PAX7, SLC67A1, FOXO1

Disease: rhabdomyosarcoma
A skeletal muscle cancer that arise from skeletal muscle progenitors.
Identifier: DOID:3247
Synonyms: rhabdomyosarcomas
Parent terms: is a skeletal muscle cancer
Child terms with annotated genes: embryonal rhabdomyosarcoma (2); alveolar rhabdomyosarcoma (3)
